Set: MP_ABNORMAL_CEREBELLUM_DEEP_NUCLEUS_MORPHOLOGY
Species: Mus musculus
Database: MSigDB 2026.2.Mm, Mammalian Phenotype Ontology
Description: any structural anomaly of the gray matter nuclei located in the center of the cerebellum, embedded in the white matter, which receive inhibitory (GABAergic) inputs from Purkinje cells in the cerebellar cortex and excitatory (glutamatergic) inputs from mossy fiber pathways; all output fibers of the cerebellum originate from the these nuclei
Exact source: MP:0009979

Members (11):
Atg4b Clp1 Manba Naglu Ndufs4 Pikfyve Rora Slc9a1 Thap1 Tor1a Trim2
